Organism: Danio rerio
Source: FishEnrichr library GO Biological Process 2018
Set type: genes annotated to a Gene Ontology biological process

Genes (16):
- map3k12 (mitogen-activated protein kinase kinase kinase 12)
- map2k4b (mitogen-activated protein kinase kinase 4b)
- map3k10 (mitogen-activated protein kinase kinase kinase 10)
- ripk2 (receptor-interacting serine-threonine kinase 2)
- axin1 (axin 1)
- spag9a (sperm associated antigen 9a)
- si:dkey-17m8
- ripk1l (receptor (TNFRSF)-interacting serine-threonine kinase 1, like)
- sash1a (SAM and SH3 domain containing 1a)
- mapk8ip3 (mitogen-activated protein kinase 8 interacting protein 3)
- map2k7 (mitogen-activated protein kinase kinase 7)
- map3k21 (mitogen-activated protein kinase kinase kinase 21)
- map3k9 (mitogen-activated protein kinase kinase kinase 9)
- sash1b (SAM and SH3 domain containing 1b)
- si:ch211-45c16
- map2k4a (mitogen-activated protein kinase kinase 4a)

Gene list: positive regulation of JUN kinase activity (GO:0043507)
